Organism: Homo sapiens
Source: Enrichr library Rummagene signatures
Set type: gene sets mined from supplementary tables of open-access papers
Resource: https://rummagene.com/

Labelled down (15):
ZNF324, FYTTD1, NDOR1, RUNX3, ZNF324B, PRKCE, RPL13A, TESK2, MCRIP1, SYTL3, FASTKD4, WDR45, EPHB6, SLC7A6, USP12

Set: PMC9592404-medi-101-e31065.nxml--Down-Gene ID
Study: PMC9592404
